# adult heart

Organism: Drosophila melanogaster
Source: FlyEnrichr library Anatomy GeneRIF
Set type: genes linked to the term through PubMed papers that mention both

Genes (15):
amx, Arc1, G9a, Galk, Hand, mir-1, Nedd4, Nep1, Nep2, Nep3, Nep4, org-1, SPARC, trr, tup
